Organism: Candida tropicalis MYA-3404
Source: Gene Ontology annotations
Aspect: cellular component
Evidence codes: IEA electronic annotation

Genes annotated directly (1):
- KAR3 (Kar3p): part of, IEA

GO term: kinesin complex
Any complex that includes a dimer of molecules from the kinesin superfamily, a group of related proteins that contain an extended region of predicted alpha-helical coiled coil in the main chain that likely produces dimerization. The native complexes of several kinesin family members have also been shown to contain additional peptides, often designated light chains as all of the noncatalytic subunits that are currently known are smaller than the chain that contains the motor unit. Kinesin complexes generally possess a force-generating enzymatic activity, or motor, which converts the free energy of the gamma phosphate bond of ATP into mechanical work.
Identifier: GO:0005871
Parent terms: is a microtubule associated complex
